# PCNA-p21 complex

Organism: Canis lupus familiaris
Source: Gene Ontology annotations
Aspect: cellular component
Evidence codes: IEA electronic annotation

A protein complex that contains the cyclin-dependent protein kinase inhibitor p21WAF1/CIP1 bound to PCNA; formation of the complex inhibits DNA replication.

Genes annotated directly (1):
- PCNA (proliferating cell nuclear antigen): part of, IEA

Identifier: GO:0070557
Parent terms: is a nuclear protein-containing complex
